Gene list: Dysmenorrhea
Species: Homo sapiens
Database: Enrichr library PhenGenI Association 2021
Set type: genes mapped to variants associated with a trait
Resource: https://www.ncbi.nlm.nih.gov/gap/phegeni

Genes (11):
- IL1RN (interleukin 1 receptor antagonist)
- RNU7-64P (RNA, U7 small nuclear 64 pseudogene)
- NGF (nerve growth factor)
- RPL39P27 (ribosomal protein L39 pseudogene 27)
- RPSAP22 (ribosomal protein SA pseudogene 22)
- MIR5681A (microRNA 5681a)
- GDAP1 (ganglioside induced differentiation associated protein 1)
- KRAS (KRas proto-oncogene, GTPase)
- SBK2 (SH3 domain binding kinase family member 2)
- TSPAN2 (tetraspanin 2)
- SBK3 (SH3 domain binding kinase family member 3)
